# NR1H4

Organism: Mus musculus
Source: Enrichr library JASPAR PWM Mouse 2025
Set type: genes with a predicted binding motif of a transcription factor near the promoter
Resource: https://jaspar.elixir.no/

Genes (2379):
4933427D14Rik, A1bg, A4gnt, Aadacl4, Aagab, Aamp, Aanat, Aasdh, Abca4, Abcb11, Abcb1b, Abcd2, Abcg8, Abhd12, Abhd16b, Abhd17a, Abhd2, Abra, Acacb, Acbd5, Acbd7, Accsl, Ace, Ackr4, Acod1,
Acot1, Acoxl, Acp4, Acp7, Acr, Acrbp, Acrv1, Acsf3, Acsl3, Acsl5, Acsm1, Actl6b, Actmap, Actr3b, Acvr2b, Ada, Adad2, Adam20, Adam8, Adamts9, Adat3, Adcy7, Add2, Adgra2, Adgrf3,
Adgrg3, Adh7, Adhfe1, Adm, Adprh, Adprhl1, Adra2c, Adrb2, Adss1, Aebp1, Afg1l, Agbl2, Agbl4, Agbl5, Agpat5, Agr3, Agtr2, Ahcy, Ahnak2, Ahr, Aifm1, Aifm2, Aim2, Ak1, Ak8,
Akap3, Akap6, Akap7, Akap9, Akirin1, Akr1b10, Akt1s1, Aldh1a1, Aldh3b2, Alg12, Alg6, Alkbh7, Alpk3, ALPP, Als2cl, Alx1, Alyref, Ampd3, Anapc15, Ang, Ankk1, Ankle1, Ankrd13d, Ankrd16, Ankrd2,
Ankrd22, Ankrd35, Ankrd37, Ankrd40cl, Ankrd45, Ankrd61, Ankrd9, Ano8, Ano9, Antxrl, Anxa6, Anxa9, Aoc1, Ap1g1, Ap1m2, Ap1s1, Apba2, Apcdd1, Apex1, Apip, Apln, Apoa5, Apoc3, Apol6, Apol7a,
Apoo, Aqp7, Aqp8, Areg, Arhgap44, Arhgap5, Arhgap8, Arhgap9, Arhgef3, Arhgef39, Arl3, Arl4d, Armc12, Armc3, Armh1, Arpp19, Arrdc4, Arsk, Arx, As3mt, Asah1, Asah2, Asap2, Asb15, Asb6,
Asdurf, Asgr1, Asgr2, Asic1, Asphd2, Aspm, Aste1, Atat1, Ate1, Atf4, Atg10, Atg4a, Atp11b, Atp1a3, Atp1a4, Atp2c2, Atp4a, Atp5f1a, Atp5f1e, Atp5mc3, Atp5mj, Atp5pb, Atp5pf, Atp5po, Atp6v0a2,
Atp6v0b, Atp6v0d1, Atp6v0d2, Atp6v1f, Atp6v1g2, Atp7a, Atxn7, Avpr2, B3gnt2, B3gnt4, B4galt3, Bard1, Barhl2, Bbln, Bbs4, Bbs9, Bcam, Bcap29, Bcas3, Bcl11b, Bcl2a1a, Bclaf1, Becn2, Bex4, Bglap,
Bicdl2, Bin3, Blnk, Bloc1s6, Bltp3b, Blvra, Bmal1, Bnip1, BOLA2B, Borcs7, Bpifa1, Bpifb1, Bpifb4, Brd4, Brinp2, Brinp3, Brip1, Brms1l, Btbd2, Btn2a2, Bud13, C1ql4, C1qtnf1, C1qtnf3, C1ra,
C3, C4a, C5ar2, C8b, Ca1, Ca12, Ca13, Ca2, Ca6, Ca8, Cables2, Cabp4, Cacna1a, Cacna2d4, Cadm2, Cadps2, Calcb, Calcr, Calhm1, Calhm3, Camk4, Camkk1, Camkk2, Camkv, Cant1,
Capn5, Caprin1, Capsl, Card14, Caskin1, Catsperz, Cbr1, Cbx1, Cbx7, Cby3, Cc2d1b, Ccdc117, Ccdc12, Ccdc120, Ccdc149, Ccdc18, Ccdc182, Ccdc192, Ccdc42, Ccdc54, Ccdc68, Ccdc69, Ccdc82, Ccdc83, Ccdc91,
Ccdc92b, Ccl17, Ccl2, Ccl20, Ccl22, CCL23, Ccl27a, Ccl3, Ccl8, Ccm2l, Ccndbp1, Ccr1, Ccsap, Cd177, Cd19, Cd200r1, Cd207, Cd209a, Cd274, Cd300c, Cd300lf, Cd38, Cd59a, Cdc34, Cdc37,
Cdc42bpg, Cdc42ep1, Cdc50b, Cdc5l, Cdh17, Cdh19, Cdh24, Cdh26, Cdhr5, Cdip1, Cdk2, Cdk2ap1, Cdkl5, Cdpf1, Cdrt4, Cds2, Cebpzos, Cel, Cela3a, Cend1, Cenpl, Cenpp, Cenpq, Cep162, Cep170b,
Cep295nl, Cep350, Cep83, Cers3, Cers6, Ces1g, CES2, Cetn1, Cfap141, Cfap210, Cfap99, Ch25h, Chchd1, Chchd2, Chchd4, Chchd6, Chd9, CHD9NB, Chga, Chia1, Chml, Chp2, Chpf, Chrm5, Chrna2,
Chrna9, Ciao2a, Cib1, Cib2, Cib3, Cidea, Cideb, Cilp, Cimap1a, Cimip4, Cirbp, Cisd1, CIST1, Ckap2l, Cks1b, Clasrp, Clca1, CLCA4, Clcn7, CLDN34, Cldn5, Cldn6, Clec10a, Clec12b, Clec2d,
Clec3a, Clec4a2, CLEC4C, Clec5a, Clhc1, Clic3, Clpx, Clspn, CMTM2, Cmtr1, Cndp2, Cnga4, Cngb1, Cnnm4, Cnot11, Cntfr, Coa5, Col15a1, Col20a1, Col8a2, Col9a2, Colec11, Colq, Commd3, Commd6,
Comtd1, Coprs, Cops3, Coq10b, Coq6, Cotl1, Cox10, Cox20, Cox4i2, Cox5b, Cox6a1, Cox6c, Cox7a2, Cpeb3, Cpne2, Cpne8, Cpped1, Cpt1a, Cpt2, Cpxcr1, Crb3, Creb5, Creld2, Crhr2, Crls1,
Crnn, Crocc2, Csf2ra, Csf3, Csnk1g1, Csrp1, Cst3, Csta1, Cstb, CT45A10, CTAG1B, Ctf1, Cthrc1, Ctnna1, Ctnnbl1, Ctsg, Ctxn2, Ctxnd2, Cul2, Cul4b, Cwc22, Cwf19l1, Cwh43, Cxcl3, Cxxc1,
Cxxc5, Cyb561, Cyb561a3, Cyb5r2, Cyp19a1, Cyp24a1, Cyp27b1, CYP2A7, CYP2J2, Cyp2s1, Cyp39a1, CYP3A5, CYP4F12, CYP4F2, CYP4F8, Cysltr1, Daam1, Dab2, Dach1, Dars2, Dcaf13, Dcaf17, Dcaf7, Dcun1d1, Ddi2,
Ddias, Ddit3, Ddo, DDTL, Ddx1, Ddx18, Decr1, Defa6, DEFB105B, DEFB118, DEFB124, DEFB125, DEFB130B, DEFB132, DEFB4B, Dennd2d, Dennd6b, Depp1, Derl3, Deup1, Dgat2l6, Dhcr24, Dhcr7, Dhdds, Dhrs7,
Dhrs9, Hrh2, Diaph1, Dicer1, Dip2c, Diras1, Disc1, Dkk4, Dlc1, Dlg1, Dlgap5, Dll4, Dmkn, Dmrt3, Dmrtc2, Dmwd, Dnaaf6, Dnah12, Dnah14, Dnah2, Dnah5, Dnai2, Dnajb11, Dnajb5, Dnajc15,
Dnajc19, Dnajc21, Dnajc8, Dnase2b, Dnmt3a, Dnmt3b, Dnph1, Doc2a, Dok4, Dop1a, Dot1l, Gpt, Dpep2, Dpep2nb, Dpep3, Dph7, Dppa2, Dppa5a, Dpys, Drc1, Drc10, Dsg1a, Dstn, Dstyk, Dtd1,
Dthd1, Dtnbp1, Dus2, Dusp10, Dusp13a, Dusp16, Dusp28, Dusp8, DYNLT1, Dynlt4, Dyrk1b, Dzip1l, E4f1, Ear3, Ebf2, Ebf4, Echs1, Eci2, Ecm1, Ecm2, Ecsit, Edar, Eddm3b, Edem2, Edn2,
Eef1a2, Efcab3, Efna4, Egfl8, Ehmt1, Eid2, Eif1ax, Eif1b, Eif2ak4, Eif3l, Eif4e1b, Eif5a2, Eipr1, Elof1, Elovl3, Elp5, Emb, Emc2, Emc3, Emd, Emg1, Eml2, Eml4, Emx1, Endou,
Eno1, Eno3, Entpd3, Entpd4, Entpd8, Epb41l1, Epgn, Epha1, Epha2, Ephb4, Ephx4, Epn3, Eps8, Eps8l3, Erc2, Erh, Erich2, Erlin2, Ern2, Errfi1, ERVFRD-1, Esd, Etfbkmt, Evc2, Evl,
Evx1, Exoc1l, Exoc6, Exosc6, Extl2, F13b, F8, F8a, Fa2h, Fabp1, Fabp3, Fahd2a, Fam110d, Fam114a2, Fam131c, Fam13c, Fam151b, Fam161b, Fam167a, Fam170b, Fam177a, Fam193a, Fam229a, FAM236B, Fam237b,
Fam246a, FAM25G, Fam81b, FAM90A19, FAM9B, Fan1, Fancd2, Farsa, Fastk, Faxc, Fbh1, Fbln2, Fbn1, Fbp1, Fbxo15, Fbxo25, Fbxo39, Fbxo7, Fbxw20, Fbxw9, Fcamr, Fchsd1, Fchsd2, Fcrla, Fem1c,
Fer, Fer1l5, Fermt1, Fermt3, Fezf2, Fgb, Fgd1, Fgd2, Fgf4, Fgf6, Fgg, Fggy, Fhip2b, Fhl2, Fibp, Figla, Fiz1, Fkbp15, Fkbp3, Flii, Flot2, Fmo4, Fndc5, Focad, Fosl1,
Foxa2, Foxi2, Foxj1, Foxq1, Fpgs, FPGT-TNNI3K, Fpr2, Frmpd4, Frrs1, Frs3, Fsd1, Fundc2, Fxr1, Fxyd2, Fxyd3, Fzd4, Fzr1, G0s2, G6pc2, Gabpa, Gabrb3, Gabrr2, Gad1, Gadl1, Gal3st3,
Galns, Galnt1, Galnt2, Galp, Gapdh, Garin5a, Gart, Gask1b, Gata6, Gatad1, Gba2, Gbe1, Gbp6, Gcgr, Gcn1, Gdap1l1, Gdf3, Gdnf, Gdpgp1, Gen1, Gfy, Gga1, Ggact, Ghrhr, Gimap7,
Gipr, Gjd4, Gkn1, Glb1l, Glmp, Gltpd2, Glyctk, Cycs, Gmpr, Gnat3, Gng10, Gng13, Gng4, Gnrhr, Golga1, Golim4, Golph3, Got2, Gp2, Gpa33, Gpat3, Gpc1, Gpcpd1, Gphr, Gpihbp1,
Gpld1, Gpr143, Gpr146, Gpr160, Gpr161, Gpr18, Gpr31, Gpr4, Gpr52, Gpr68, Gpr85, Gpr87, Gprasp3, Gpt2, Gpx2, Gramd2a, Grb7, Grid2, Grik5, Grina, Grk3, Grm1, Grxcr1, Gsdma, Gsdmc,
Gsdmd, Gse1, Gsta5, Gstm1, Gtf3c2, Gtpbp10, Gtsf1, Guca1b, Guca2b, Gucy2c, Gzmb, Gzmk, H1f5, H2ab2, H2al3, H2bc13, H4C15, Habp2, Hacd4, Has2, Haus1, Hba-x, Hbs1l, Hck, Hcrtr1,
Hdac8, Hdac9, Hddc3, Hdhd2, Heatr4, Heatr6, Heatr9, Hectd2, Helq, Helz2, Hemgn, Hepacam2, Herc1, Hes3, Hesx1, Hexd, Hgd, Hgsnat, HLA-DMB, HLA-DOB, HLA-DRA, Hmces, Hnrnph1, Homez, Hoxa9,
Hoxb3, Hoxb8, Hoxc9, Hpd, Hpdl, Hpx, Hrnr, Hs6st1, Hsd17b4, Hsd3b1, Hsp90b1, Hspa5, Hspb8, Hspd1, Hspe1, Htr1a, Htr3a, Htr4, Huwe1, Hyal4, Iars1, Ibsp, Ica1, Ica1l, Icam2,
Icmt, Idi2, Idua, Ifit1bl2, Ifit3, Ifna7, Ifnb1, Ifngr1, Ifnl2, Ift38, Ift70b, Igdcc4, Igfbp1, Igflr1, Igsf23, Igsf3, Igsf6, Igsf8, Il11, Il12b, Il17f, Il18bp, Il1r2, Il2, Il20rb,
Il22ra2, Il23a, Il25, Il33, Il36a, Il36b, Il36g, Il6ra, Ilf2, Impa2, Impg1, Inhca, Insyn2b, Ints2, Intu, Ipo13, Iqank1, Iqcf3, Irag1, Irf4, Irgm1, Irx4, Isca1, Isg20l2, Isoc1,
Itfg1, Itga6, Itgb1bp2, Itih1, Itprid1, Jchain, Jmjd1c, Jtb, Kank2, Kat2b, Kbtbd8, Kcnab1, Kcne3, Kcnf1, Kcnj1, Kcnj14, Kcnj16, Kcnk16, Kcnk9, Kcnu1, Kctd11, Kctd15, Kctd17, Kctd21, Kdelr2,
Kdelr3, Kdf1, Kdm4c, KHDC1L, Khdrbs2, KIAA0040, Kif17, Kif20b, Kif27, Kif4-ps, Kif5a, Kif9, Kifc1, Kiss1r, Klc4, Klf8, Klhdc8a, Klhl22, Klhl26, Klhl30, Klhl34, Klhl35, Klhl41, Klhl6, Klhl8,
Klk1, Klk10, Klk12, Klk15, Klk6, Klk8, Klrb1, Klrc1, Kmo, Kmt5b, Kncn, Kptn, Krcc1, Kremen2, Krt14, Krt25, Krt27, Krt5, KRT6C, Krt71, Krt77, KRTAP10-11, Krtap11-1, KRTAP13-3, Krtap3-3,
Krtap4-1, KRTAP4-3, KRTAP4-5, KRTAP5-11, Krtap5-2, L3mbtl2, Lactbl1, Lamc3, Lamp1, Lamtor3, Lamtor5, Lars2, Lats2, Lce1m, LCE7A, Lcn10, Lcn6, Lct, Ldah, Ldhb, Ldhd, Ldlr, Lep, Leprot, Letm1,
Lhfpl3, Lhfpl7, LILRB5, Lime1, Lims2, Lin37, Lin52, Lipc, Lipe, Lipn, Llgl2, Llph, Lman1, Lmbr1, Lmna, Lmntd1, Lmntd2, Lmtk2, Lmx1a, Lmx1b, Lnx1, LOC107987479, LOC112694756, LPA, Lpar5,
Lpin2, Lpo, Lrfn4, Lrg1, Lrit3, Lrp12, Lrp1b, Lrp5, Lrr1, Lrrc14b, Lrrc2, Lrrc32, LRRC37A2, Lrrc4, Lrrc52, Lrrc61, Lrrc66, Lrrc69, Lrtm1, Lsmem2, Ltbp3, Ltf, Ltv1, Luzp1, Ly6l,
LY6S, Lynx1, Lypd4, Lypd8, Lyplal1, Mab21l1, Mab21l4, Macrod2, Mad2l1, Mad2l1bp, Madcam1, Maf1, Magea10, Mageb5, Mageb6-ps, Majin, Malt1, Man2c1, Mansc4, Map2k2, Map3k15, Map3k21, Map4k2, Map6, Mapk1ip1l,
Mapk4, Mapkap1, Mapkapk3, Marchf8, Marco, Marcol, Marveld1, Masp1, Matn1, Matn4, Mbd3l1, MBD3L5, Mbd4, Mbd6, Mbl2, Mbnl2, Lpcat4, Mccc1, Mcm3ap, Mcmdc2, Mcoln1, Mcoln3, Mcrip2, Mdfi, Mdn1,
Mea1, Med12, Med12l, Med15, Men1, Mesp2, Metap1, Mettl24, Mettl26, Mettl6, Mettl8, Mfap2, Mfap3, Mfsd1, Mfsd6l, Micos10, Mid2, Midn, Mier2, Mier3, Mios, MIURF, Mkrn1, Mkrn2, Mlf1,
Mlh3, Mlxipl, Mmachc, Mmel1, Mmp11, Mmp12, Mmp13, Mob1b, Mocs2, Mogat1, Mogat2, MORC2, Morn2, Morn3, Morn5, Mpeg1, Mpg, Mpl, Mpp2, Mrgprd, Mrgprx1, Mro, Mrpl12, Mrpl16, Mrpl24,
Mrpl36, Mrpl37, Mrpl40, Mrpl46, Mrpl47, Mrpl58, Mrpl9, Mrps11, Mrps15, Mrps18c, Mrps2, Mrps31, Mrps33, Mrps35, Mrtfb, Ms4a13, Ms4a3, MS4A6A, Msantd3, Msantd4, Msantd5, Msgn1, Mta1, Mterf1a, Mterf2,
Mtf2, Mthfd1, Mthfr, Mtmr10, Mtss1, Muc15, Muc19, Muc5ac, Muc6, Musk, Mvp, Mx1, Mycbp2, Myct1, Mydgf, Myh1, Myh6, Mylk4, Mynn, Myo3b, Myod1, Myrf, Myrip, Myzap, N4bp3,
Naa15, Naa30, Naa80, Nagk, Nanos1, Nanos3, Nanp, Nat8, Naxd, Ncam1, Ncam2, Ncapg2, Ncbp3, Ndel1, Ndrg3, Ndufa5, Ndufa8, Ndufab1, Ndufaf1, Ndufb10, Ndufb5, Ndufc2, Ndufs6, Ndufv3, Nek11,
Nelfe, Nemp2, Neurl3, Nfe2, Nfe2l1, Nfkbid, Nfx1, Ngf, Ngrn, Nhlrc1, Ninl, Nipal4, Nipsnap3a, Nisch, Nit1, Nit2, Nkiras1, Nktr, Nkx2-3, Nlgn3, Nlrc5, Nlrp1a, Nlrp2, Nlrp4e, Nlrp9b,
Nmnat3, Nnmt, Nobox, Nol4, Nol6, Nol8, Nom1, Nopchap1, Nostrin, Npepl1, Npffr2, Nppc, Npr2, Nptx2, Nptxr, NPY4R2, Nqo2, Nr0b1, Nr1d2, Nr4a1, Nrcam, Nsd1, Nsun2, Nsun6, Ntsr2,
Nucks1, Nudt12, Nudt13, Nup160, Nup43, Nus1, Nutf2, Nwd2, Nxf2, Oas1b, Oas3, Oasl2, Obp2b, Ocel1, Ociad2, Odad2, Odaph, Odf1, Ofd1, Ogdhl, Oit3, Oosp2, Opcml, OPN1MW3, Opn4,
Opn5, Or10a2, Or10a3, Or10ad1, OR10AG1, Or10g9, OR10H2, Or10q1, Or10w1, Or10x1, OR14A2, OR14C36, OR1A2, Or1b1, OR1I1, Or1j4, Or1n1, Or1s2, Or2a14, Or2ag2, OR2AJ1, OR2AK2, OR2AP1, Or2at4, Or2d2,
Or2d3, Or2f2, Or2h1, OR2T5, Or2v2, Or2y1, Or3a1, OR4A16, Or4b1, Or4c11, Or4c12, Or4c15, OR4C45, OR4C46, Or4d11, Or4e1, Or4f17, Or4s2, OR4X2, Or51b6, Or51f1, Or51g1, Or51i2, Or52a5, OR52E6,
Or52h1, Or52n2, Or56a3, Or56a4, Or56b1, Or56b2, OR56B4, OR5AC2, Or5al1, Or5an1, Or5b12, Or5b3, Or5d18, OR5F1, OR5H15, OR5J2, OR5K4, OR5M1, Or5m11, Or5m3, Or5m9, OR5P2, OR5P3, OR5T2, Or6a2,
Or6b3, Or6c70, Or6c74, Or6k3, Or6y1, OR7A17, OR7C2, OR7E24, OR7G2, OR7G3, Or8b12, Or8b3, Or8d1, OR8G3, OR8G5, OR8H3, Or8k1, Or8k3, OR9H1, Or9i1, Or9k2, Or9q1, Or9q2, Osbpl11, Osgep,
Osr1, Otof, Otogl, Otop1, Otp, Otud3, Otud7a, Ovgp1, Oxct1, Oxtr, P2rx1, P4ha1, Padi3, Padi4, Padi6, Pakap, Pam16, Panx2, Papolg, Pappa2, Pard6b, Parp16, Parva, Pasd1, Patj,
Patz1, Pbdc1, Pbld1, Pcbd1, Pcca, Pcdha5, Pcdhb5, Pcdhga5, Pcdhgb2, Pcmtd1, Pcnt, Pcp4, Pcsk6, Pctp, Pcyt2, Pdcd1, Pde11a, Pde4a, Pde4c, Pde4d, Pde6g, Pde9a, Pdha2, Pdilt, Pdp2,
Pdpk1, Pdzk1ip1, Pes1, Pex11g, Pfdn2, Pfdn4, Pfdn5, Pfkfb2, Pfkfb4, Pgap1, Pgap6, Pigf, Pglyrp4, Pgp, Pgpep1, Phactr3, Phb1, Phb2, Phf11, Phkb, Phldb2, Phlpp2, Phospho2, Pias2, Piga, Pigr,
Pik3r4, Pik3r6, Pim2, Pimreg, Pinx1, Pithd1, Pitrm1, Pitx1, Pkn1, Pla2g12a, Pla2g2a, Pla2g4d, Pla2g4e, Pla2g6, Pla2r1, Plac1, Plb1, Plcb3, Plcxd1, Pld3, Pld4, Pld5, Pld6, Plekha1, Plekhd1,
Plekhs1, Plg, Plgrkt, Plin4, Plk1, Plk4, Pln, Plp2, Plscr1, Plscr3, Plvap, Plxnb1, Pm20d1, Pmel, Pmfbp1, Pnisr, Pnkd, Pnliprp1, Pnliprp2, Pnma8b, Pnpt1, Poc1a, Pofut3, Poglut1, Polg2,
Polr1b, POLR2J3, Polr3k, Polrmt, Pomc, Potefam1, Pou5f1, Pparg, Ppm1b, Ppm1f, Ppm1h, Ppp1r12a, PPP1R2B, Ppp1r36, Ppp2ca, Ppp2r2c, Ppp2r5b, Ppy, PRAMEF7, Prcp, Prdm11, Prdx5, Prickle1, Prim2, Prkag3,
Prkar2a, Prkcb, Prkd1, Prkd2, Prkrip1, Prl, Prlr, Prmt1, Prmt3, Prnp, Proc, Prok1, Prph2, Prps1l1, PRR23B, Prr30, Prr5l, Prrc1, Prrg3, Prrx2, Prss2, Prss33, Prss35, Prss36, Prss55,
Prss56, Prxl2b, Psma6, Psmb11, Psrc1, Ptdss2, Pter, Ptf1a, Ptges2, Ptgir, Ptpn20, Ptprcap, Ptrh2, Pura, Pus1, PWWP4, Pxdn, Pxmp2, Pxmp4, Pzp2, Qrfpr, Rab22a, Rab25, Rab3b, Rab6b,
Rabep1, Rabggta, Rad51d, Raet1e, Rag2, Ramac, Ramp3, Rap1gap2, Rapgef5, Rasef, Rasgrp4, Rassf1, Rassf3, Rassf9, Rbbp7, Rbbp8nl, Rbm47, RBMY1D, Rbpms2, Rcan1, Rcan2, Rce1, Rcvrn, Rd3l, Rdh12,
Rdh16, Recql5, REG1A, REG1B, Reg4, Renbp, Retnlb, Rexo2, Rfc2, Rfc4, Rgma, Rgs1, Rgs22, Rgsl1, Rhbdl2, Rhbg, Rhcg, Rhoa, Rhobtb1, Rhod, Rhog, Ribc2, RIMBP3C, Rin2, Ripor3,
Ripply3, Rmc1, Rnase1, Rnase10, Rnase12, RNASET2, Rnf123, Rnf128, Rnf13, Rnf144b, Rnf167, Rnf19a, Rnf25, Rnf26, Rnf4, Rnf6, Rnf7, Rnf8, Rngtt, Rnpep, Ro60, Rp1l1, Rpa3, Rpl15, Rpl26,
Rpl27, Rpp14, Rpp21, Rpp40, Rprd1b, Rps27a, Rps6ka1, Rptn, Rpusd1, Rrh, Rrn3, Rsbn1l, RSPH3, Rtel1, Rtl8c, Rtl9, Rtp1, Rtp4, Rufy1, Rusf1, Rxfp4, S100a14, S100a9, Sack1a, Sack1g,
Sap18, Sap30bp, Sardh, Sash3, Saxo1, Saxo5, Sbk2, Sbsn, Scaper, Scara5, Scd1, SCGB1C2, Scgb3a2, Schip1, Sclt1, Scnn1b, Sco2, Scyl3, Sdcbp2, Sdf2, Sdhb, Sdhd, Sdr39u1, Sdr9c7, Sec14l2,
Sec14l3, Sec14l4, Sec14l5, Sec24b, Sec31a, Selenom, Selplg, Sema3b, Sema3d, Sema3g, Sema4a, Sema4b, Sema4g, Senp2, Sephs2, Sepsecs, Septin5, SERPINA1, Serpina1f, SERPINA3, Serpina6, Serpina9, SERPINB1, Serpinb13, Serpinb2,
SERPINB3, Serpinb5, Serpinb6a, Serpinb9, Serpinc1, Aig1, Sfmbt1, Sfmbt2, Sft2d1, Sfxn2, Sgcz, Sgip1, Sgk3, Sgms2, SGO2, Sgpp2, Sgsm1, Sh2d5, Sh2d7, Sharpin, Shbg, Shcbp1l, Shisal2a, Shkbp1, Shoc2,
Shroom1, Siae, Sigmar1, Sil1, Sirpb1a, Sirt2, Skic2, Skic3, Skp1, Sla2, Slc11a1, Slc11a2, Slc12a1, Slc12a6, Slc12a8, Slc13a3, Slc15a2, Slc16a4, Slc18b1, Slc1a7, Slc20a2, Slc22a2, Slc22a7, Slc22a8, SLC22A9,
Slc23a1, Slc24a5, Slc25a13, Gda, Slc25a23, Slc25a27, Slc25a3, Slc25a48, Slc26a6, Slc26a9, Slc27a5, Slc28a2, Slc2a12, Slc30a3, Slc30a7, Slc30a8, Slc31a1, Slc35b1, Slc35b2, Slc35e4, Slc37a4, Slc38a1, Slc39a12, Slc39a2, Slc44a3,
Slc44a5, Slc45a1, Slc45a3, Slc46a3, Slc4a7, Slc4a9, Slc5a10, SLC5A4, SLC60A2, Slc61a1, Slc67a1, Slc68a1, Slc6a11, Slc6a12, Slc6a20b, Slc6a8, Slc7a6, Slc9a7, SLCO1A2, SLCO1B1, Slco4a1, SLFN12L, Slk, Slpi, Smad5,
Smarca2, Smarca5, Smarcad1, Smarcd1, Smarcd3, Smc1b, Smc6, Smco2, Smim10l1, SMIM10L2B, Smim12, Smim19, Smim22, Smim24, Smim29, Smim30, Smim35, Smim44, Smim9, Smn1, Smox, Smpdl3a, Smyd5, Snapc5, Snrnp48,
Snrpa1, Sntb2, Snx1, Snx15, Snx17, Snx24, Soat2, Sod3, Sorcs2, Sort1, Sos1, Sp8, Spaca1, Spaca3, Spag4, Spag6, Spam1, Spart, Spast, Spata17, Spata20, Spata2l, SPATA31D4, SPATA31F1, Spata31h1,
Spata45, Spata46, Spatc1l, Spem3, Spg21, Sphkap, Spi1, Spice1, Spidr, SPIN2B, Spmip4, Spns1, Spon2, Spop, Spry1, Spry2, Spsb2, Sptlc3, Spx, Srebf1, Srebf2, Srgn, Srms, Srp54a, Srp9,
Srpra, Srprb, Srrm3, Srxn1, Ss18l2, Ssc4d, Ssr2, Sstr4, Sstr5, SSX4B, St3gal4, St6galnac5, St8sia3, Stat6, Stc1, Steep1, Stip1, Stk26, Stk36, Stk38, Stk4, Stmn4, Stmnd1, Stmp1, Stpg4,
Stra8, Sts, Stx17, Stx19, Stx3, Stx7, Stx8, Stxbp1, Styk1, Styx, Suds3, Sult1e1, Sult2a1, Sult2b1, Sult4a1, Sult6b1, Sumf1, Sun1, SUPT20HL2, Supt6, Susd5, Susd6, Sv2a, Svil, Svs3a,
Syce2, Syce3, Sycp2, Sycp3, Syndig1, Syne1, Syne2, Synj2bp, Sys1, Syt12, Syt13, Sytl3, Sytl4, TAAR8, Tac4, Tacr1, Tacr2, Tafa1, Tagln2, Tank, Tapbpl, Tarbp2, TAS2R1, TAS2R10, TAS2R13,
TAS2R14, Tas2r142-ps5, Tasl, Tatdn2, Tax1bp1, Tbc1d12, Tbc1d21, Tbc1d8b, Tbc1d9b, Tbccd1, Tbck, Tbpl2, Tbx22, Tbx4, Tbxa2r, Tbxas1, Tcea2, Tceal1, Tceal6, Tcf7l2, Tchh, Tchhl1, TCL1B, TCP10L, Tdrd12,
Tdrd9, Tead2, Teddm1a, Ten1, Tent5d, Tepsin, Terb1, Tesc, Tet1, Tet3, Tex13b, Tex15, Tex19.1, Tex264, Tex36, Tex38, Tex47, Tex48, Tex50, Tff2, Tfpi2, Tgfb1i1, Tgfbi, Tgm1, Tgm3,
Th, Thap1, Thap3, Thap4, Thoc1, Thoc7, Thrsp, Thtpa, Thumpd1, Tiam2, Tigar, Tigit, Timm44, Timm8b, Timm9, Timp3, Tipin, Tirap, Tkfc, Tktl1, Tktl2, Tlcd4, Tle6, Tlr3, Tlr4,
Tlr5, Tm2d1, Tm6sf2, Tm9sf2, Tmbim1, Tmco1, Tmed2, Tmed5, Tmem131, Tmem135, Tmem139, Tmem144, Tmem147, Tmem161b, Tmem164, Tmem167, Tmem176b, Tmem18, Tmem182, Tmem183a, Tmem184b, Tmem190, Tmem213, Tmem217, Tmem220,
Tmem231, Tmem259, Tmem270, Tmem39a, Tmem71, Tmem74b, Tmem9, Tmem92, Tmem94, Tmie, Tmigd1, Tmprss13, Tmprss2, Tmprss9, Tmt1a, Tnfaip8l1, Tnfaip8l2, TNFRSF10D, Tnfrsf11a, Tnfrsf12a, Tnfrsf14, Tnfrsf1a, Tnip1, Tnni2, Tnni3,
Tnnt3, Tnp2, Tomm6, Tomt, Tor1aip2, Tox4, Tpcn1, Tpcn2, Tpd52l1, Tpgs1, Tpra1, Tpsb2, Tpsg1, Tpst1, Traf4, Trappc10, Trappc12, Treml1, Treml4, Trh, Triap1, Trim13, Trim15, Trim16, Trim21,
Trim23, Trim28, Trim31, Trim42, Trim47, Trim5, Trim58, TRIM6-TRIM34, Trim72, Trip4, Trmt44, Trmu, Trp53inp1, Trpc5, Trpm4, Trpm6, Trpv3, Trpv4, Tsbp1, Tsen2, Tsen34, Tsen54, Tsfm, Tspan32, Tspo2,
Ttbk1, Ttc6, Tti1, Ttll13, Ttll4, Ttll6, Ttpal, Ttyh1, TUBA3C, Tubb4a, Tubgcp4, Tubgcp6, Tuft1, TVP23C-CDRT4, Twf2, Txlng, Txn2, Txndc11, Txndc17, Txndc8, Txnl1, Txnrd1, Txnrd2, Tyk2, Tyr,
Tyw5, Uba2, Uba3, Ube2a, Ube2q2, Ube2z, Ubl4a, Ubl5, Ubqln3, Ubqlnl, Ubxn10, Uchl3, Ucma, Ucn, Ucp1, Ucp3, UGT1A3, Ugt1a6a, Ugt1a7c, Ugt2a1, Umad1, Umodl1, Unc13d, Unc50, Unc93a,
Ung, Urm1, Ush2a, Usp38, Usp44, Usp49, Usp7, Uts2, Uxt, Vamp5, Vash1, Vav1, Vcl, Vil1, Vipas39, Vldlr, Vma12, Vmac, Vmp1, VN1R4, VN1R5, Vpreb1a, Vps25, Vps45, Vps50,
Vps72, Vsig10l, Vsig4, Vtcn1, Vwa3b, Vwa5a, Vwce, Vwf, Wdcp, Wdr13, Wdr20, Wdr25, Wdr54, Wdr59, Wdr73, Wdr77, Wdsub1, Wfdc11, Wfikkn1, Whrn, Wnt10a, Wnt2, Wnt9b, Wtap, Wwp1,
Wwp2, Xaf1, Xkr6, Xpnpep1, Xpr1, Xrcc2, Xrcc4, Yipf1, Yipf6, Ythdf3, Ywhah, Zbbx, Zbed3, Zbp1, Zbtb24, Zbtb43, Zbtb48, Zbtb7b, Zc2hc1b, Zc3h10, Zc3h14, Zc3h18, Zcchc12, Zdhhc13, Zdhhc21,
Zeb1, Zfand6, Zfat, Zfp106, Zfp128, Zfp143, Zfp148, Zfp202, Zfp212, Zfp260, Zfp385a, Zfp385b, Zfp473, Zfp526, Zfp592, Zfp628, Zfp768, Zfp775, Zfp82, Zfp879, Zfpm1, Zfr2, Zglp1, Zic3, Zkscan17,
Zkscan4, Zmat4, Zmiz2, ZNF169, ZNF23, ZNF233, ZNF34, ZNF395, ZNF429, ZNF475, ZNF558, ZNF644, ZNF724, ZNF747, ZNF780A, ZNF791, ZNF845, Znhit6, Znrf1, Znrf2, Zpbp2, Zscan2, Zscan20, Zscan21, Zscan29,
Zswim1, Zswim5, Zup1
